# LANGUAGE DELAY AND ATTENTION DEFICIT-HYPERACTIVITY DISORDER/COGNITIVE IMPAIRMENT WITH OR WITHOUT CARDIAC ARRHYTHMIA

Organism: Rattus norvegicus
Source: Rat Genome Database disease ontology annotations
Evidence codes: ISO sequence orthology

Genes annotated directly (1):
- Gnb5 (G protein subunit beta 5): ISO from OMIM; ISO from ClinVar PMID:25741868

Identifier: DOID:9000267
Synonyms: LADCI
Parent terms: is a attention deficit hyperactivity disorder; is a cognitive disorder; is a Cardiac Arrhythmias; is a Language Development Disorders
